Organism: Homo sapiens
Source: Harmonizome dataset Pathway Commons Protein-Protein Interactions
Set type: interacting protein
Association: protein-protein associations from low-throughput or high-throughput protein-protein interaction data
Measurement: association by data aggregation

Genes (7):
- BICRAL (BICRA like chromatin remodeling complex associated protein)
- FBXO6 (F-box protein 6)
- PEBP1 (phosphatidylethanolamine binding protein 1)
- RANBP10 (RAN binding protein 10)
- UBC (ubiquitin C)
- XAB2 (XPA binding protein 2)
- ZMIZ1 (zinc finger MIZ-type containing 1)

Gene list: CACHD1
cache domain containing 1.  (NCBI Entrez Gene Database, 57685)
Link: http://www.ncbi.nlm.nih.gov/gene/57685
